axoneme assembly (GO:0035082)
Danio rerio, FishEnrichr library GO Biological Process 2018

Set type: genes annotated to a Gene Ontology biological process

Genes (25):
- ccdc39 (coiled-coil domain 39 molecular ruler complex subunit)
- ccdc40 (coiled-coil domain 40 molecular ruler complex subunit)
- cep41 (centrosomal protein 41)
- cfap206 (cilia and flagella associated protein 206)
- daw1 (dynein assembly factor with WD repeats 1)
- dnaaf1 (dynein axonemal assembly factor 1)
- dnaaf19 (dynein axonemal assembly factor 19)
- dnaaf2 (dynein axonemal assembly factor 2)
- dnaaf3 (dynein axonemal assembly factor 3)
- drc1 (dynein regulatory complex subunit 1 homolog (Chlamydomonas))
- drc2 (dynein regulatory complex subunit 2)
- drc4 (dynein regulatory complex subunit 4)
- dzip1 (DAZ interacting zinc finger protein 1)
- rp1
- rp1l1a (rp1 like 1a)
- rp1l1b (rp1 like 1b)
- rsph9 (radial spoke head component 9)
- ruvbl2 (RuvB-like AAA ATPase 2)
- si:dkey-208b23
- spag16 (sperm associated antigen 16)
- spag1a (sperm associated antigen 1a)
- stk36 (serine/threonine kinase 36 (fused homolog, Drosophila))
- tbc1d32 (TBC1 domain family, member 32)
- ttll3 (tubulin tyrosine ligase-like family, member 3)
- ttll6 (tubulin tyrosine ligase-like family, member 6)
